Relations of Homo sapiens KDM4C in MSigDB transcription factor motif sets, through Pathway Commons

KDM4C has its expression controlled by MEIS1; MYC; MYOD1; NRF1; REPIN1; TAL1; TCF3; TCF4; TP53.